Organism: Homo sapiens
Source: ChEA3 tissue library, muscle
Content: genes co-expressed with the factor in samples of this tissue

Co-expressed genes (300):
ZNF112, RNF6, TOPORS, SHOC2, TBK1, GTF2E1, CMTR2, ETAA1, ZBTB41, BTBD10, AP4E1, PNPLA8, BNIP2, TMEM184C, ZNF184, STAM2, BBS10, AGGF1, TRIM37, RANBP6, RAP2A, ABCD3, ACTR8, SKIC3, RNF14,
AL109923.1, SLC30A9, TBCEL, TRUB1, RPS6KC1, ZNF45, EXOC1, ZUP1, NBN, EIF2S1, KIAA1586, POLR1F, SMU1, CHIC1, BAG5, DHX29, SOCS4, MFAP3, PIGN, MAPK6, RO60, ZSCAN20, PPP4R2, ATG5, KLHL20,
AP1AR, ASCC3, FSBP, PRPF40A, SMARCAD1, SAR1A, GTF2H1, COG3, ZNF148, PAFAH1B2, CARNMT1, CSNK1G3, MTMR6, TRAPPC13, RBM45, ZNF613, ARHGAP12, FBXO38, ZFR, PSD3, DHX32, RARS1, RBM27, WASHC4, GNPDA2,
PIBF1, ZBTB6, ATMIN, TBL1XR1, GOPC, SRP54, ARFIP1, ZZZ3, SLC35F5, CEP120, RNGTT, ZNF518B, TMX2P1, POLR2B, SNX14, CRNKL1, SLC30A6, TMTC3, LIN7C, VMA21, LCA5, PRMT9, TGS1, SEC23A, ACSL3,
ZBTB1, HPS5, ZNF35, DNAJC3, WAPL, MTMR9, RBAK, BLTP3B, NARS1, TIPRL, BLZF1, ZNF189, SNX4, RLIM, LMBRD2, ZNF484, APPBP2, RB1CC1, RAB3GAP2, SPAST, GTF2A1, NOC3L, IBTK, ODR4, ERCC6L2,
NUDCD1, TENT4B, NAA35, ARMC1, EXOC5, AZIN1, ZSCAN12, TRAK2, HLTF, RAB3GAP1, STT3B, KRCC1, EDEM3, CEP295, IFT74, KATNAL1, ASB7, ITCH, ZNF627, OTUD6B, SLK, UHMK1, COQ10B, SNX6, TAX1BP1,
MAN1A2, ZNF221, ZNF287, ATAD1, RASSF8, BROX, ZNF180, FAM114A2, ZNF654, MFN1, SCYL2, PIK3CA, KLHL11, ZNF304, AGPS, NKAPD1, DNAJC13, ABHD13, UBA3, SDAD1, SPART, ZMYM1, DYNC2H1, CCDC112, IMPACT,
SLC39A9, SCFD1, REEP3, ZBTB24, ANKRD13C, TIGD2, SHLD2, ATP7A, PLRG1, UFL1, UBA6, RP11-598P20.3, PHACTR2, HSPA4, MINDY3, SRBD1, TMCO1, MSH3, LPGAT1, DCUN1D4, RP11-717K11.2, RC3H2, ARFGEF2, MTDH, BBS7,
R3HCC1L, PHF20L1, LIG4, LIN54, GDI2, COG6, ZNF699, ZNF644, DNAJB14, ZNF614, CFAP97, YME1L1, CDC40, POLR2M, AASDH, SSR3, SPIRE1, COMMD2, PDCD10, ELMOD2, TMEM41B, POT1, VPS41, CHUK, RP11-432B6.3,
EFR3A, ZMYM4, CCNT1, LEMD3, ALS2, XRN2, FBXO8, TASP1, WDR36, TPR, GSKIP, PTAR1, DNAJA2, FIP1L1, HEATR5A, ATPSCKMT, PALB2, ZKSCAN5, TMX3, EVI5, ANKRD49, ZNF8-ERVK3-1, BBS12, VPS4B, ARL14EP,
BCAP29, PPIL4, UBE2W, MAP3K7, CEP162, DCAF17, ACAP2, SPAG16, CYP51A1, INTS2, DCUN1D1, SIKE1, UFM1, ZKSCAN4, ZMPSTE24, TUT7, ARL1, CHM, ACSL4, SOCS6, ATP11B, SBNO1, ZNF182, CD2AP, ZNF12,
SNX25, REST, TRAPPC6B, RP11-463D19.2, GBE1, OPA1, AQR, ADAMTS6, ARL6, ATP6V1A, HIF1A, PIGK, ANKIB1, PGGT1B, ZNF227, ATF2, RP11-317B17.4, GTF2B, C1GALT1C1, GZF1, RNF139, TRIP11, ABI1, MYNN, SERINC1

Transcription factor: MSANTD4 (Myb/SANT DNA binding domain containing 4 with coiled-coils)
